Organism: Drosophila melanogaster
Source: TFLink, small-scale evidence

Targets (2):
- ng2 (new glue 2): electrophoretic mobility shift assay [REDfly]; PMID 20965965, 9466931
- ng1 (new glue 1): electrophoretic mobility shift assay,one hybrid [REDfly]; PMID 20965965, 9466931, 22037703

Transcription factor: Hr38 (Hormone receptor-like in 38)
